Gene list: PMC6590918-NIHMS965515-supplement-10.xlsx-Sheet1-Supple Tab 4A Down-regulated Genes With Promoter Hypomethylation By IDH1 R132H WT
Species: Homo sapiens
Database: Enrichr library Rummagene signatures
Study: PMC6590918
Set type: gene sets mined from supplementary tables of open-access papers
Resource: https://rummagene.com/

Labelled down (45):
- NOX4 (NADPH oxidase 4)
- PID1 (phosphotyrosine interaction domain containing 1)
- HOXC9 (homeobox C9)
- IL7R (interleukin 7 receptor)
- HOXC10 (homeobox C10)
- LPL (lipoprotein lipase)
- NRXN3 (neurexin 3)
- OR2W3 (olfactory receptor family 2 subfamily W member 3)
- GBP3 (guanylate binding protein 3)
- CCL2 (C-C motif chemokine ligand 2)
- AMTN (amelotin)
- EPB41L3 (erythrocyte membrane protein band 4.1 like 3)
- LIFR (LIF receptor subunit alpha)
- ENPP2 (ectonucleotide pyrophosphatase/phosphodiesterase 2)
- SCN8A (sodium voltage-gated channel alpha subunit 8)
- SPATC1L (spermatogenesis and centriole associated 1 like)
- GBP1 (guanylate binding protein 1)
- TIMP3 (TIMP metallopeptidase inhibitor 3)
- SERPINB2 (serpin family B member 2)
- MYOM2 (myomesin 2)
- NFIA (nuclear factor I A)
- TMEM98 (transmembrane protein 98)
- SIRPB1 (signal regulatory protein beta 1)
- STEAP2 (STEAP2 metalloreductase)
- SERPINB7 (serpin family B member 7)
- NDN (necdin, MAGE family member)
- GPNMB (glycoprotein nmb)
- IRAK3 (interleukin 1 receptor associated kinase 3)
- IL18R1 (interleukin 18 receptor 1)
- HOXC11 (homeobox C11)
- LAMA2 (laminin subunit alpha 2)
- KIRREL3 (kirre like nephrin family adhesion molecule 3)
- FPR1 (formyl peptide receptor 1)
- EPDR1 (ependymin related 1)
- LDB2 (LIM domain binding 2)
- TLR2 (toll like receptor 2)
- DHRS7 (dehydrogenase/reductase 7)
- GBP2 (guanylate binding protein 2)
- MPZL3 (myelin protein zero like 3)
- SPTLC3 (serine palmitoyltransferase long chain base subunit 3)
- FBN2 (fibrillin 2)
- HENMT1 (HEN methyltransferase 1)
- MMP2 (matrix metallopeptidase 2)
- PDE1C (phosphodiesterase 1C)
- SIRPG (signal regulatory protein gamma)
